GO term: fructose import across plasma membrane
Species: Xenopus tropicalis
Database: Gene Ontology annotations
Description: The directed movement of fructose substance from outside of a cell, across the plasma membrane and into the cytosol.
Identifier: GO:1990539
Synonyms: fructose uptake
Parent terms: is a fructose transmembrane transport; is a hexose import across plasma membrane
Aspect: biological process
Evidence codes: IEA electronic annotation

Genes annotated directly: acts upstream of or within, IEA (5):
- slc2a11 (solute carrier family 2 member 11)
- slc2a11.2 (solute carrier family 2 member 11 gene 2)
- slc2a11.3 (solute carrier family 2, facilitated glucose transporter member 11 gene 3)
- slc2a11l2 (solute carrier family 2, facilitated glucose transporter member 11-like 2)
- slc2a5 (solute carrier family 2 member 5)
